Organism: Homo sapiens
Source: Harmonizome dataset GO Biological Process Annotations 2025
Set type: biological process
Association: gene-biological process associations from curated gene annotations
Measurement: association by literature curation

Genes (122):
NFKB1, KLF4, TRIM21, MACIR, DTX4, CEP63, SIRPA, GHRL, ELF4, EXTL3, ATG12, MVK, ILRUN, FXR1, MIA3, MUL1, APOA1, LYAR, ELANE, IL4, IL10RA, ISL1, REXO2, CACTIN, CCN3,
PPARD, TRAFD1, NLRC3, MFHAS1, NR5A2, IFT54, FFAR4, RORA, TREX1, PTGER4, TEK, CYLD, PTPN6, CXCL17, IRAK3, TYRO3, SAA2, NLRP3, LRFN5, PPM1B, NLRP4, C1QBP, FPR2, USP38, NR1H3,
IFI16, TNFRSF1A, TIPE2, IL10, METRNL, YWHAZ, GPR31, DHX58, PCBP2, SMPDL3B, ZDHHC18, APOE, PRKCD, C1QTNF3, MAPKBP1, OTULIN, CDH5, UACA, SELENOS, TRIM65, GPER1, TRIM45, IL22RA1, IRGM, LONP1,
IL13, PARP1, IL22, FEM1C, BANF1, GATA3, TNFAIP3, FAM76B, ADIPOQ, MAPK7, NMI, LPCAT3, AURKB, CLEC12A, PROC, TNFAIP6, PPP1R13L, GBA1, TMSB4X, ATG5, MMP26, NR1H4, SLC39A8, NR1D1, PYDC2,
RB1, FNDC4, ENPP3, SHARPIN, AHR, PTGIS, GHSR, PTPN2, PPARG, RNF26, AOAH, GPS2, VPS35, DDX39A, ITCH, NR1H2, ACOD1, PPARA, ALOX5, NLRP12, MEFV, STAT3

Gene set: negative regulation of defense response
Any process that stops, prevents, or reduces the frequency, rate or extent of a defense response. (Gene Ontology, GO_0031348)
Link: http://amigo.geneontology.org/amigo/term/GO:0031348
